ZNF740 (Homo sapiens): relations recorded in curated interaction databases

ZNF740 interacts with AIM2 (IntAct/BioGRID) [PMID 25665578]; APP (BioGRID) [PMID 21244100, 21832049]; BMI1 (BioGRID) [PMID 24457600]; BRD2 (BioGRID) [PMID 31753913]; BRD3 (BioGRID) [PMID 31753913]; BRD4 (BioGRID) [PMID 31753913]; CCL24 (IntAct) [PMID 33179750]; CCL26 (IntAct) [PMID 33179750]; CIC (BioGRID) [PMID 29844126]; COMMD3 (IntAct/BioGRID) [PMID 30833792]; CXCL5 (IntAct) [PMID 33179750]; DCPS (BioGRID) [PMID 29478914]; ESR2 (BioGRID) [PMID 29509190]; H4C1 (BioGRID) [PMID 30804502]; H4C11 (BioGRID) [PMID 30804502]; H4C12 (BioGRID) [PMID 30804502]; H4C13 (BioGRID) [PMID 30804502]; H4C14 (BioGRID) [PMID 30804502]; H4C15 (BioGRID) [PMID 30804502]; H4C16 (BioGRID) [PMID 30804502]; H4C2 (BioGRID) [PMID 30804502]; H4C3 (BioGRID) [PMID 30804502]; H4C4 (BioGRID) [PMID 30804502]; H4C5 (BioGRID) [PMID 30804502]; H4C6 (BioGRID) [PMID 30804502].
ZNF740 interacts with H4C8 (BioGRID) [PMID 30804502]; H4C9 (BioGRID) [PMID 30804502]; HNRNPH1 (BioGRID) [PMID 26760575]; M1AP (IntAct/BioGRID) [PMID 32296183]; MOV10 (BioGRID) [PMID 22658674]; MYC (IntAct) [PMID 21150319]; NUP85 (BioGRID) [PMID 24927568]; NXF1 (BioGRID) [PMID 22658674]; PLEKHA4 (BioGRID) [PMID 31091453]; PRNP (IntAct/BioGRID) [PMID 18482256]; RNF2 (BioGRID) [PMID 24457600]; RNF4 (BioGRID) [PMID 29180619]; RRP1B (IntAct) [PMID 20926688]; SP100 (BioGRID) [PMID 31753913]; ZBP1 (IntAct/BioGRID) [PMID 30833792]; ZRANB1 (BioGRID) [PMID 35944360].